# synaptic vesicle recycling (GO:0036465)

Organism: Caenorhabditis elegans
Source: WormEnrichr library Coexpression Predicted GO Biological Process 2018
Set type: genes predicted for the term from their co-expression with genes already linked to it

Genes (200):
glr-3, abts-3, avr-14, aex-6, ubc-17, frm-3, dop-3, lgc-30, gpcp-1, mec-18, unc-14, cpna-5, pde-3, snet-1, gar-2, twk-39, lron-14, unc-9, tbc-8, clip-1, lgc-58, egl-2, gnrr-4, gpa-3, acr-19,
trk-1, unc-104, egl-3, bug-1, gbb-1, unc-58, snt-1, unc-49, trp-1, klu-1, ceh-18, eat-4, tpa-1, cdk-14, madd-4, dgk-1, sulp-1, aat-5, unc-36, unc-10, sta-1, unc-7, ceh-24, npr-27, jnk-1,
lgc-56, ser-4, dlk-1, unc-43, unc-47, egl-8, dkf-2, irk-1, lad-2, egl-47, cpna-4, ccb-1, unc-73, gcy-15, dyc-1, ptp-3, mgl-2, kcnl-2, slo-1, jph-1, tig-2, dop-5, tom-1, cha-1, mgl-3,
tag-180, marc-5, scd-2, lgc-39, mod-1, ptl-1, kin-2, nhr-6, glr-5, snn-1, pde-4, ida-1, egl-23, grk-2, slo-2, ckk-1, egl-21, cdka-1, pde-1, tax-6, unc-18, nlp-14, mec-1, aex-3, pdfr-1,
cho-1, mec-4, twk-17, F10E7.9, acy-2, klu-2, flp-9, rab-3, twk-29, qui-1, flp-18, sbt-1, rab-37, sng-1, che-12, M03C11.1, unc-31, gpa-2, ser-7, sol-1, gar-3, lgc-38, amt-3, daf-37, F54C9.7,
cmk-1, daf-38, kin-1, twnk-1, daf-5, dop-1, gbb-2, K09E9.4, gcy-28, unc-13, tyra-3, ncx-4, ubc-21, K11H12.9, kcc-2, ser-3, rbf-1, npr-3, unc-25, dop-2, npr-18, pkc-1, snt-5, cfi-1, unc-16,
glr-1, snt-4, gar-1, nca-2, tbc-16, rimb-1, twk-43, syd-1, cab-1, cat-1, gpa-14, nsf-1, camt-1, glc-3, trp-2, mca-3, kvs-1, cwp-5, cal-4, F21D12.3, unc-17, sad-1, ckr-2, nlp-1, dat-1,
lgc-50, lgc-57, egl-36, rga-6, dyn-1, npr-16, flp-1, dop-6, unc-77, olrn-1, flp-7, unc-103, saeg-1, unc-80, unc-79, unc-41, gpa-7, hif-1, unc-2, plc-1, egl-10, unc-64, mec-9, lin-14, lgc-46
